Organism: Caenorhabditis elegans
Source: WormEnrichr library GO Biological Process 2018
Set type: genes annotated to a Gene Ontology biological process

Genes (13):
- clpf-1 (Clp1 C-terminal domain-containing protein;Protein clpf-1)
- cpsf-1 (Cleavage/polyadenylation specificity factor A subunit C-terminal domain-containing protein;putative cleavage and polyadenylation specificity factor subunit 1)
- cpsf-3 (Cleavage and polyadenylation specificity factor subunit 3)
- fipp-1 (Pre-mRNA polyadenylation factor Fip1 domain-containing protein)
- gld-2 (Poly(A) RNA polymerase gld-2;polynucleotide adenylyltransferase)
- gld-3 (Defective in germ line development protein 3)
- gld-4 (Poly(A) RNA polymerase gld-4)
- pap-1 (Poly(A) polymerase)
- pap-2 (Poly(A) polymerase)
- pap-3 (Poly(A) polymerase)
- pcf-11 (CID domain-containing protein;Polyadenylation and cleavage factor homolog 11)
- pfs-2 (pre-mRNA 3' end processing protein pfs-2)
- ssup-72 (RNA polymerase II subunit A C-terminal domain phosphatase ssup-72)

Gene set: RNA polyadenylation (GO:0043631)
